cellular response to increased oxygen levels
Homo sapiens, Gene Ontology annotations

Any process that results in a change in state or activity of a cell (in terms of movement, secretion, enzyme production, gene expression, etc.) as a result of a stimulus reflecting an increase in the level of oxygen.

Identifier: GO:0036295
Synonyms: cellular response to raised oxygen levels
Parent terms: is a response to increased oxygen levels; is a cellular response to oxygen levels
Child terms with annotated genes: cellular response to hyperoxia (4)
Aspect: biological process
Evidence codes: IEA electronic annotation; IMP mutant phenotype

Genes annotated directly (8):
- ATP6AP1 (ATPase H+ transporting accessory protein 1): involved in, IMP PMID:28296633
- ATP6V0A2 (ATPase H+ transporting V0 subunit a2): involved in, IMP PMID:28296633
- ATP6V0D1 (ATPase H+ transporting V0 subunit d1): involved in, IMP PMID:28296633
- ATP6V1A (ATPase H+ transporting V1 subunit A): involved in, IMP PMID:28296633
- ATP6V1G1 (ATPase H+ transporting V1 subunit G1): involved in, IMP PMID:28296633
- LCN2 (lipocalin 2): involved in, IEA
- VMA12 (vacuolar ATPase assembly factor VMA12): involved in, IMP PMID:28296633
- VMA22 (vacuolar ATPase assembly factor VMA22): involved in, IMP PMID:28296633

Further genes annotated to more specific terms (4):
ATG7, CAV1, FAS, FOXO1
